Streptococcus mutans: curated Gene Ontology annotations
Source: UniProt-GOA
Evidence codes: IC inferred by curator; IDA direct assay; IPI physical interaction; ISS sequence or structural similarity

identical protein binding (molecular function, GO:0042802)
- spaP (Gram-positive cocci surface proteins LPxTG domain-containing protein): enables, IPI with UniProtKB:C9E3B4 PMID:20231452

amino acid transport (biological process, GO:0006865)
- mutA (Lantibiotic mutacin-2): involved in, IDA PMID:8592997

defense response to Gram-negative bacterium (biological process, GO:0050829)
- mutA: involved in, IDA PMID:16626493

defense response to Gram-positive bacterium (biological process, GO:0050830)
- mutA: involved in, IDA PMID:8021218

regulation of membrane potential (biological process, GO:0042391)
- mutA: involved in, IDA PMID:8592997

extracellular region (cellular component, GO:0005576)
- mutA: located in, IC PMID:8021218
- P86386 (Bacteriocin mutacin F-59.1): located in, ISS
